Dorsal Excitatory Neuron 10, spinal cord
Homo sapiens, Human Reference Atlas ASCT+B tables

Located in: lumbar spinal cord dorsal horn
Organ: spinal cord
References: https://doi.org/10.1016/j.neuron.2023.01.007

Gene markers (3):
LMO3 TAC1 SOX5
